Organism: Mus musculus
Source: Mouse Genome Informatics, Mammalian Phenotype annotations of single-gene genotypes
Further genes annotated only to more specific terms: 1048

Genes whose perturbation gives this phenotype (50):
- Agfg1 (ArfGAP with FG repeats 1): Agfg1<tm1Jvd>/Agfg1<tm1Jvd> PMID:11711676
- Ar (androgen receptor): Ar<Tfm>/Y PMID:5452809
- Atm (ataxia telangiectasia mutated): Atm<tm1Awb>/Atm<tm1Awb> PMID:8689683; Atm<tm1Mfl>/Atm<tm1Mfl> PMID:11389091
- Btbd18 (BTB domain containing 18): Btbd18<tm1Dean>/Btbd18<tm1Dean> PMID:28292424
- Camk4 (calcium/calmodulin-dependent protein kinase IV): Camk4<tm1Arm>/Camk4<tm1Arm> PMID:10932193
- Ccnb1ip1 (cyclin B1 interacting protein 1): Ccnb1ip1<mei4>/Ccnb1ip1<mei4> PMID:12855593
- Cdk2 (cyclin dependent kinase 2): Cdk2<tm1Sgo>/Cdk2<tm1Sgo> PMID:12923533
- Cep131 (centrosomal protein 131): Cep131<Gt(CC0635)Wtsi>/Cep131<Gt(CC0635)Wtsi> PMID:24415959
- Cnot7 (CCR4-NOT transcription complex, subunit 7): Cnot7<tm1Jpr>/Cnot7<tm1Jpr> PMID:15199137
- Cpeb1 (cytoplasmic polyadenylation element binding protein 1): Cpeb1<tm1Rcht>/Cpeb1<tm1Rcht> PMID:11702780
- Dmc1 (DNA meiotic recombinase 1): Dmc1<tm1Jcs>/Dmc1<tm1Jcs> PMID:9660953; Dmc1<tm1Tkm>/Dmc1<tm1Tkm> PMID:9660954
- Dmrtc2 (doublesex and mab-3 related transcription factor like family C2): Dmrtc2<tm1(cre)Knis>/Dmrtc2<tm1(cre)Knis> PMID:17098235
- Fads2 (fatty acid desaturase 2): Fads2<tm1Wst>/Fads2<tm1Wst> PMID:19172737
- Fhl5 (four and a half LIM domains 5): Fhl5<tm1Saco>/Fhl5<tm1Saco> PMID:15247423
- Gnrh1 (gonadotropin releasing hormone 1): Gnrh1<hpg>/Gnrh1<hpg> PMID:198666
- Gnrhr (gonadotropin releasing hormone receptor): Gnrhr<tm1Bhr>/Gnrhr<tm1Bhr> PMID:24324164
- Hfm1 (helicase for meiosis 1): Hfm1<Gt(OST347241)Lex>/Hfm1<Gt(OST347241)Lex> PMID:23555294
- Hsd17b4 (hydroxysteroid (17-beta) dehydrogenase 4): Hsd17b4<tm1Baes>/Hsd17b4<tm1Baes> PMID:16484321
- Insl3 (insulin-like 3): Insl3<tm1Imad>/Insl3<tm1Imad> PMID:10319319
- Kif18a (kinesin family member 18A): Kif18a<gcd2>/Kif18a<gcd2> PMID:12855593
- Kiss1 (KiSS-1 metastasis-suppressor): Kiss1<tm1Coll>/Kiss1<tm1Coll> PMID:17563351
- Kl (klotho): Kl<kl>/Kl<kl> PMID:9363890
- Lfng (LFNG O-fucosylpeptide 3-beta-N-acetylglucosaminyltransferase): Lfng<tm1Rjo>/Lfng<tm1Rjo> PMID:15659488
- Lhb (luteinizing hormone beta): Lhb<tm1Kmr>/Lhb<tm1Kmr> PMID:15569941
- Mei4 (meiotic double-stranded break formation protein 4): Mei4<tm1Bdm>/Mei4<tm1Bdm> PMID:20551173
- mei7: mei7/mei7 PMID:12855593
- Mlh3 (mutL homolog 3): Mlh3<tm1Lpkn>/Mlh3<tm1Lpkn> PMID:12091911
- Mnd1 (meiotic nuclear divisions 1): Mnd1<Gt(RRS590)Byg>/Mnd1<Gt(RRS590)Byg> PMID:24304900
- Nanos2 (nanos C2HC-type zinc finger 2): Nanos2<tm1Ysa>/Nanos2<tm1Ysa> PMID:18281459
- Nos2 (nitric oxide synthase 2, inducible): Nos2<tm1Lau>/Nos2<tm1Lau> PMID:12810565
- Oca2 (oculocutaneous albinism II): Oca2<p-6H>/Oca2<p-6H> PMID:5565073
- olt (oligotriche): olt/olt
- Paf (patchy fur): Paf/Y PMID:2332613; Paf/Y PMID:16467389
- Prdm9 (PR domain containing 9): Prdm9<tm1Ymat>/Prdm9<tm1Ymat> PMID:16292313
- Rad50 (RAD50 double strand break repair protein): Rad50<tm4.1Jpt>/Rad50<+> PMID:24532689
- Rbp4 (retinol binding protein 4, plasma): Rbp4<tm1.1Mma>/Rbp4<tm1.1Mma> PMID:16586441
- Rec8 (REC8 meiotic recombination protein): Rec8<tm1Mjm>/Rec8<tm1Mjm> PMID:15935783
- Safb (scaffold attachment factor B): Safb<tm1So>/Safb<tm1So> PMID:15798188
- Serpina5 (serine (or cysteine) peptidase inhibitor, clade A, member 5): Serpina5<tm1Gei>/Serpina5<tm1Gei> PMID:11120760
- Sgo2a (shugoshin 2A): Sgo2a<Gt(D025B05)Wrst>/Sgo2a<Gt(D025B05)Wrst> PMID:18765791
- Spo11 (SPO11 initiator of meiotic double stranded breaks): Spo11<tm1Rdco>/Spo11<tm1Rdco> PMID:11106738
- Sycp1 (synaptonemal complex protein 1): Sycp1<tm1Aps>/Sycp1<tm1Aps> PMID:15937223
- Sycp2 (synaptonemal complex protein 2): Sycp2<tm1Jw>/Sycp2<tm1Jw> PMID:16717126
- Taf7l (TATA-box binding protein associated factor 7 like): Taf7l<tm1.1Jw>/Y PMID:17242199
- Tex14 (testis expressed gene 14 intercellular bridge forming factor): Tex14<tm1Zuk>/Tex14<tm1Zuk> PMID:16549803
- Ubb (ubiquitin B): Ubb<tm1Rrk>/Ubb<tm1Rrk> PMID:18070917
- Ubr2 (ubiquitin protein ligase E3 component n-recognin 2): Ubr2<tm1Ytkw>/Ubr2<tm1Ytkw> PMID:14585983
- Vdr (vitamin D (1,25-dihydroxyvitamin D3) receptor): Vdr<tm1Ska>/Vdr<tm1Ska> PMID:10746634
- Vps54 (VPS54 GARP complex subunit): Vps54<wr>/Vps54<wr> PMID:1955109
- Vsx2 (visual system homeobox 2): Vsx2<or-2J>/Vsx2<or-2J>

Phenotype: abnormal gametogenesis
defective formation or differentiation of germ cells
Identifier: MP:0001929
Parent terms: is a abnormal reproductive system morphology
Child terms with annotated genes: abnormal spermatogenesis (929); abnormal meiosis (259); abnormal oogenesis (190); abnormal germ cell morphology (955); abnormal sperm number (619); transmission ratio distortion (34); abnormal DNA methylation during gametogenesis (12)
